Organism: Candida tropicalis MYA-3404
Source: Gene Ontology annotations
Aspect: molecular function
Evidence codes: IEA electronic annotation

Genes annotated directly: enables, IEA (4):
UBA2, UBA1, CTRG_05902, CTRG_02993

GO term: ubiquitin-like modifier activating enzyme activity
Catalysis of the activation of small proteins, such as ubiquitin or ubiquitin-like proteins, through the formation of an ATP-dependent high-energy thiolester bond.
Identifier: GO:0008641
Parent terms: is a ligase activity, forming carbon-sulfur bonds; is a catalytic activity, acting on a protein; is a ATP-dependent activity
